Organism: Rattus norvegicus
Source: miEAA, GO Annotations indirect mature

microRNAs (1):
- rno-miR-30a-5p

microRNA set: cholesterol transfer activity (GO:0120020)
